GO term: regulation of protein neddylation
Species: Gallus gallus
Database: Gene Ontology annotations
Description: Any process that modulates the frequency, rate or extent of protein neddylation.
Identifier: GO:2000434
Synonyms: regulation of RUB1-protein conjugation
Parent terms: is a regulation of protein modification by small protein conjugation or removal
Regulates: regulates protein neddylation
Child terms with annotated genes: negative regulation of protein neddylation (1); positive regulation of protein neddylation (4)
Aspect: biological process
Evidence codes: IEA electronic annotation

Genes annotated directly (3):
- DCUN1D3 (defective in cullin neddylation 1 domain containing 3): involved in, IEA
- HIF1A (hypoxia inducible factor 1 alpha subunit): involved in, IEA
- DCUN1D5 (defective in cullin neddylation 1 domain containing 5): involved in, IEA

Further genes annotated to more specific terms (2):
DCUN1D1 DCUN1D2
